GO term: enzyme inhibitor activity
Species: Mus musculus
Database: Gene Ontology annotations
Description: A molecular function regulator that reduces a catalytic activity.
Identifier: GO:0004857
Parent terms: is a enzyme regulator activity; is a molecular function inhibitor activity
Child terms with annotated genes: GTPase inhibitor activity (5); ornithine decarboxylase inhibitor activity (3); telomerase inhibitor activity (8); cyclase inhibitor activity (6); kinase inhibitor activity (93); phosphatase inhibitor activity (52); peptidase inhibitor activity (222); peroxidase inhibitor activity (3); nitric-oxide synthase inhibitor activity (4); histone deacetylase inhibitor activity (2); lipase inhibitor activity (15); ligase inhibitor activity (2); ubiquitin-protein transferase inhibitor activity (18); nuclease inhibitor activity (9); RNA polymerase inhibitor activity (9); L-lactate dehydrogenase inhibitor activity (1); histone methyltransferase inhibitor activity (1)
Aspect: molecular function
Further genes annotated only to more specific terms: 431
Evidence codes: IBA biological aspect of ancestor; IDA direct assay; IEA electronic annotation; IMP mutant phenotype; ISO sequence orthology; ISS sequence or structural similarity

Genes annotated directly (38):
- Angptl3 (angiopoietin-like 3): enables, IDA PMID:12097324
- Angptl4 (angiopoietin-like 4): enables, IDA PMID:12401877
- Bsn (bassoon): enables, ISS; ISO
- C1qbp (complement component 1, q subcomponent binding protein): enables, ISS; ISO
- Ccar2 (cell cycle activator and apoptosis regulator 2): enables, IDA PMID:19218236; ISS; IEA; ISO
- Clstn3 (calsyntenin 3): enables, IDA (has input Cidea; has input Cidec; part of cold-induced thermogenesis; part of brown adipocyte; part of negative regulation of lipid droplet fusion) PMID:36477540
- Crim1 (cysteine rich transmembrane BMP regulator 1): enables, IEA
- Dgki (diacylglycerol kinase, iota): enables, IEA
- Dgkz (diacylglycerol kinase zeta): enables, IDA PMID:15894621; IEA
- Dynll1 (dynein light chain LC8-type 1): enables, ISO; ISS; IEA
- Fry (FRY microtubule binding protein): enables, IDA PMID:23886946
- Gchfr (GTP cyclohydrolase I feedback regulator): enables, IDA (part of biological regulation; directly negatively regulates GTP cyclohydrolase I activity) PMID:23521531; IBA
- Gckr (glucokinase regulatory protein): enables, ISO; IEA
- Inhca (inhibitor of carbonic anhydrase): enables, IDA (directly negatively regulates carbonate dehydratase activity) PMID:17511619
- Kdm5a (lysine demethylase 5A): enables, IDA (has input Hdac1) PMID:21960634
- Mapt (microtubule-associated protein tau): enables, IDA (has input Hdac6; occurs in hippocampal neuron; part of regulation of microtubule-based movement; occurs in cerebral cortex neuron; has input Hdac6) PMID:19457097; IBA; ISO
- Mid1ip1 (Mid1 interacting protein 1 (gastrulation specific G12-like (zebrafish))): contributes to, ISO (directly negatively regulates acetyl-CoA carboxylase activity) PMID:24277613
- Mrln (myoregulin): enables, IDA PMID:25640239
- Notch1 (notch 1): enables, IDA PMID:17573339
- Oas1d (2'-5' oligoadenylate synthetase 1D): enables, IDA (has input Oas1a) PMID:15899864
- Pde6g (phosphodiesterase 6G, cGMP-specific, rod, gamma): enables, ISS
- Pde6h (phosphodiesterase 6H, cGMP-specific, cone, gamma): enables, ISS
- Ppif (peptidylprolyl isomerase F (cyclophilin F)): enables, IMP PMID:19801635
- Ppp1r12a (protein phosphatase 1, regulatory subunit 12A): enables, ISS; IBA; IEA; ISO
- Ptp4a2 (protein tyrosine phosphatase 4a2): enables, IDA (occurs in cytosol; directly negatively regulates Rab geranylgeranyltransferase activity) PMID:11447212
- Scg5 (secretogranin V): enables, IDA PMID:8016065
- Sirt1 (sirtuin 1): enables, IDA (occurs in heart; has input UniProtKB:P11103) PMID:19470756
- Spry2 (sprouty RTK signaling antagonist 2): enables, IMP (part of positive regulation of epidermal growth factor receptor signaling pathway; directly positively regulates molecular function inhibitor activity; directly negatively regulates ubiquitin protein ligase activity) PMID:15962011
- Sumf2 (sulfatase modifying factor 2): enables, ISO (part of regulation of biological process; occurs in endoplasmic reticulum lumen; has input Sumf1; directly negatively regulates formylglycine-generating oxidase activity) PMID:15962010
- Thrsp (thyroid hormone responsive): contributes to, ISO (directly negatively regulates acetyl-CoA carboxylase activity) PMID:24277613
- Tmx1 (thioredoxin-related transmembrane protein 1): enables, ISS; IEA; ISO
- Txnip (thioredoxin interacting protein): enables, IDA PMID:10843682; IBA; IEA; ISO
- Ugt1a1 (UDP glucuronosyltransferase 1 family, polypeptide A1): enables, IBA; IEA; ISO
- Ugt1a7c (UDP glucuronosyltransferase 1 family, polypeptide A7C): enables, IBA; ISO
- Ugt1a8 (UDP glucuronosyltransferase 1 family, polypeptide A8): enables, IBA; ISO
- Ugt1a9 (UDP glucuronosyltransferase 1 family, polypeptide A9): enables, IBA; ISO
- Wdtc1 (WD and tetratricopeptide repeats 1): enables, IDA PMID:17767906
- Ywhae (tyrosine 3-monooxygenase/tryptophan 5-monooxygenase activation protein, epsilon polypeptide): enables, IEA

Genes annotated directly: enables, ISO (12):
- Calu (calumenin)
- Cd55 (CD55 molecule, decay accelerating factor for complement)
- Cd55b (CD55 molecule, decay accelerating factor for complement B)
- Ecsit (ECSIT signalling integrator)
- Egln1 (egl-9 family hypoxia-inducible factor 1)
- Hnrnpc (heterogeneous nuclear ribonucleoprotein C)
- Ifit1 (interferon-induced protein with tetratricopeptide repeats 1)
- Ifit1bl1 (interferon induced protein with tetratricpeptide repeats 1B like 1)
- Ifit1bl2 (interferon induced protein with tetratricopeptide repeats 1B like 2)
- Phpt1 (phosphohistidine phosphatase 1)
- Renbp (renin binding protein)
- Snca (synuclein, alpha)

Genes annotated directly: enables, IEA; ISO (8):
Rd3, Flcn, Gmppa, Coxfa4l2, Apba3, Parp9, Etfrf1, Dtx3l

Genes annotated directly: enables, IBA (7):
Ugt1a2, Ppp1r12c, Ppp1r12b, Ppp1r16b, Ugt1a6a, Ugt1a6b, Ppp1r16a
